Organism: Homo sapiens
Source: Enrichr library Rummagene transcription factors
Set type: gene sets mined from supplementary tables of open-access papers
Resource: https://rummagene.com/

Genes (339):
ABCA1, ABCA12, ABCG1, ACMSD, ACSL6, ADAMTS17, ADAMTS7, ADAMTSL2, ADGRA1, ADH4, ADORA1, AKNAD1, ALPL, ANKRD33B, ANPEP, APBB1IP, APCDD1, APOB, ASPG, ATOH8, AXIN2, B3GAT1, BAMBI, BEX4, C8A,
CA6, CACNA1C, CACNA1E, CACNG4, CALML3, CASP4, CASP5, CCDC188, CCDC3, CCDC33, CCDC60, CCR1, CCR3, CD200, CD33, CD5, CD7, CDC20B, CDH11, CDH7, CEACAM1, CEACAM20, CEACAM21, CEACAM5, CEACAM6,
CEACAM7, CELF2, CELF4, CES1, CES1P1, CFI, CHI3L1, CHP2, CKMT2, CLIC3, CLSTN2, CMKLR1, CNN1, COL23A1, COL5A3, COL9A3, COLGALT2, COMP, CPLX2, CPZ, CRYAB, CRYBB1, CSDC2, CSF2RB, CSMD3,
CST7, CTLA4, CXCL14, CXCR2, CYP4X1, DACT1, DBH, DCT, DKK4, DLX3, DLX4, DOC2B, DOCK8, DPEP1, DPYSL4, DRD5, DSC1, DUOX2, DUOXA2, ECEL1, EML1, ENPP3, EPHB1, EVC, FABP2,
FABP6, FADS6, FAM110B, FASLG, FBLN2, FGF20, FGF3, FGF4, FGL2, FGR, FLI1, FMNL3, FOXN1, FRMD3, G6PC1, GABRA3, GAL3ST2, GALNT14, GAST, GATA2, GDNF, GJD3, GLP1R, GPA33, GPR15LG,
GPR83, GPX3, GRAP, GRAPL, GREM1, GRHL3, GRIP2, HEPHL1, HES5, HLA-DOA, HOPX, HOXB1, HOXB2, HOXB3, HOXB4, HOXB5, HOXB6, HOXB9, HPN, HS3ST3A1, HUNK, ID1, ID3, ID4, IGF2,
IGFBP5, IGFL2, IGFL3, IGFL4, IL10, IL34, KCNJ12, KCNJ18, KCNJ5, KCNK3, KCNN3, KIT, KRT33A, KRT5, KRT6A, KRT6B, KRT6C, KRT74, L1TD1, LAMA1, LAMP5, LAYN, LCN15, LCP1, LGR6,
LHFPL6, LIFR, LINGO1, LIX1, LPO, LRRC32, LY6G6D, MAFB, MALRD1, MEDAG, MEP1B, MME, MMP10, MMP12, MMP2, MRAS, MTSS1, MTUS2, MUC16, MUC6, MYBPH, MYCN, NANOG, NANOGP1, NANOGP8,
NCAM1, NCCRP1, NELL1, NELL2, NEU4, NFE2, NKD1, NODAL, NOG, NOS2, NOTUM, NOX1, NPPC, NPSR1, NPY4R, NPY4R2, NRCAM, NRXN3, NTNG2, NUPR2, NXPH3, ODAM, OLFM2, OPRL1, OTOG,
OTOP3, P2RY4, PARVG, PCDH19, PCDHB14, PCYT1B, PDCD1, PDE4B, PGC, PHGR1, PHOSPHO1, PHYHIPL, PKP1, PLA2G2A, PLPP4, PLXDC2, PLXNA4, PLXND1, PPP1R16B, PPP1R3C, PPP2R2B, PPP2R2C, PRMT8, PRODH, PRR9,
PRSS35, PSCA, PSG1, PSG3, PSG4, PSG6, PSG7, PSG8, PSG9, PTCHD1, PTGDS, PTPN20, PTPRO, PTPRS, PXDN, RAI2, RASL10B, REN, RFTN1, RGS9BP, RNF152, SAMD11, SBSPON, SCN1B, SEMA3F,
SEMA5A, SEMA6B, SERPINE3, SFRP5, SH3RF3, SHISAL1, SIGLEC6, SIRPA, SIT1, SKAP1, SLC11A2, SLC14A1, SLC18A2, SLC1A7, SLC22A17, SLC30A2, SLC6A2, SLCO2A1, SLIT3, SMAD9, SMOC2, SMPX, SNAP91, SPAAR, STAC2,
STRA6, STUM, SULT1B1, SULT4A1, SV2C, SYT14, SYT15, SYT15B, SYT7, TG, TGM3, TGM5, TIMP3, TM4SF20, TMEM200C, TMPRSS6, TNS1, TRPM3, TRPM6, TSPAN11, TSPEAR, UGT2B10, UGT2B11, UGT2B15, UGT2B17,
UGT2B28, UGT2B4, UGT2B7, USP51, VAT1L, VCAN, VSIG1, VTN, VWA5B2, WIF1, WNT11, WNT6, ZAP70, ZNF704

Gene set: PMC10042887-41419 2023 5742 MOESM4 ESM.xlsx-Table S4-Table S4 Overlap Genes Of HOXB3 Vs HOXB3- And APC-KO Vs APC-intact HOXB3
Study: PMC10042887
